Cell type: Antigen-presenting cells (APC), Breast
Species: Homo sapiens
Database: singleCellBase
Papers: A Targetable EGFR-Dependent Tumor-Initiating Program in Breast Cancer
Tissue: Breast

Markers, PMID 29091754 (3):
- CD74 (CD74 molecule)
- HLA-DRA (major histocompatibility complex, class II, DR alpha)
- HLA-DRB1 (major histocompatibility complex, class II, DR beta 1)
